# spondylometaphyseal dysplasia, Kozlowski type

Organism: Homo sapiens
Source: GenCC gene-disease validity submissions

Genes (1):
- TRPV4 (transient receptor potential cation channel subfamily V member 4): supportive (autosomal dominant, Orphanet) PMID:24830047; definitive (autosomal dominant, G2P) PMID:19232556 PMID:20577006

Identifier: MONDO:0008477
